GO0070059 intrinsic apoptotic signaling pathway in response to endoplasmic reticulum stress
Homo sapiens, miEAA, miRWalk GO mature

microRNAs (67):
- hsa-miR-92a-3p
- hsa-let-7a-5p
- hsa-miR-21-5p
- hsa-miR-331-3p
- hsa-miR-449a
- hsa-miR-148b-3p
- hsa-miR-103a-3p
- hsa-miR-155-5p
- hsa-miR-122-5p
- hsa-miR-615-3p
- hsa-miR-429
- hsa-miR-204-5p
- hsa-miR-504-5p
- hsa-miR-222-3p
- hsa-miR-15b-5p
- hsa-miR-34b-3p
- hsa-miR-378a-5p
- hsa-miR-196b-5p
- hsa-miR-375-3p
- hsa-miR-92b-3p
- hsa-miR-1226-3p
- hsa-miR-20a-5p
- hsa-miR-34b-5p
- hsa-miR-16-5p
- hsa-miR-18a-3p
- hsa-miR-29b-3p
- hsa-miR-30c-5p
- hsa-miR-181b-5p
- hsa-miR-296-5p
- hsa-miR-148a-3p
- hsa-miR-7-5p
- hsa-miR-215-5p
- hsa-miR-193b-3p
- hsa-miR-96-5p
- hsa-miR-30a-5p
- hsa-miR-182-5p
- hsa-miR-877-3p
- hsa-miR-17-5p
- hsa-miR-195-5p
- hsa-miR-200b-3p
- hsa-miR-335-5p
- hsa-miR-125a-5p
- hsa-miR-744-5p
- hsa-miR-34a-5p
- hsa-miR-34c-5p
- hsa-miR-630
- hsa-miR-338-3p
- hsa-miR-484
- hsa-miR-192-5p
- hsa-miR-200c-3p
- hsa-miR-15a-5p
- hsa-miR-29c-3p
- hsa-miR-24-2-5p
- hsa-miR-760
- hsa-miR-136-5p
- hsa-miR-29a-3p
- hsa-miR-181a-5p
- hsa-miR-26b-5p
- hsa-miR-143-3p
- hsa-miR-153-3p
- hsa-let-7b-5p
- hsa-miR-181d-5p
- hsa-miR-1-3p
- hsa-miR-451a
- hsa-miR-125b-5p
- hsa-miR-365a-3p
- hsa-miR-181c-5p
